Organism: Homo sapiens
Source: Harmonizome dataset HPO Gene-Disease Associations
Set type: phenotype
Association: gene-phenotype associations by mapping disease genes to disease phenotypes
Measurement: association by data aggregation

Genes (8):
COL3A1, GJB2, KRT14, MBTPS2, PLEC, SAT1, SLC39A4, TP63

Set: alopecia of scalp
Link: http://compbio.charite.de/hpoweb/showterm?id=HP:0002293
